Organism: Homo sapiens
Source: miEAA, NPInter mature

microRNAs (91):
hsa-miR-103a-2-5p, hsa-miR-107, hsa-miR-1184, hsa-miR-1205, hsa-miR-1207-3p, hsa-miR-124-3p, hsa-miR-1244, hsa-miR-1245a, hsa-miR-129-2-3p, hsa-miR-129-5p, hsa-miR-1290, hsa-miR-1301-3p, hsa-miR-1302, hsa-miR-1303, hsa-miR-130a-3p, hsa-miR-143-3p, hsa-miR-148a-3p, hsa-miR-148b-3p, hsa-miR-150-3p, hsa-miR-154-3p, hsa-miR-155-3p, hsa-miR-15a-3p, hsa-miR-15b-3p, hsa-miR-16-1-3p, hsa-miR-17-3p,
hsa-miR-186-3p, hsa-miR-195-3p, hsa-miR-200b-3p, hsa-miR-200c-3p, hsa-miR-205-5p, hsa-miR-2054, hsa-miR-20b-3p, hsa-miR-224-5p, hsa-miR-23a-3p, hsa-miR-23b-3p, hsa-miR-23c, hsa-miR-25-3p, hsa-miR-302a-3p, hsa-miR-302b-3p, hsa-miR-302d-3p, hsa-miR-30b-3p, hsa-miR-30d-3p, hsa-miR-30e-3p, hsa-miR-3122, hsa-miR-3130-3p, hsa-miR-3144-3p, hsa-miR-3146, hsa-miR-3160-3p, hsa-miR-3165, hsa-miR-3199,
hsa-miR-323a-3p, hsa-miR-330-3p, hsa-miR-338-3p, hsa-miR-33a-3p, hsa-miR-33b-3p, hsa-miR-363-5p, hsa-miR-365a-3p, hsa-miR-365b-3p, hsa-miR-367-3p, hsa-miR-369-3p, hsa-miR-379-3p, hsa-miR-380-3p, hsa-miR-382-5p, hsa-miR-424-3p, hsa-miR-4267, hsa-miR-429, hsa-miR-4298, hsa-miR-4310, hsa-miR-4328, hsa-miR-433-3p, hsa-miR-485-3p, hsa-miR-487a-3p, hsa-miR-492, hsa-miR-493-3p, hsa-miR-497-3p,
hsa-miR-506-3p, hsa-miR-509-3-5p, hsa-miR-509-3p, hsa-miR-543, hsa-miR-544a, hsa-miR-548p, hsa-miR-548s, hsa-miR-582-3p, hsa-miR-593-3p, hsa-miR-613, hsa-miR-615-3p, hsa-miR-655-3p, hsa-miR-7-2-3p, hsa-miR-92a-1-5p, hsa-miR-92b-3p, hsa-miR-944

microRNA set: RNF19A
